Organism: Homo sapiens
Source: Enrichr library BioPlex 2017
Set type: proteins that physically interact with the named protein or belong to its complex
Resource: http://bioplex.hms.harvard.edu/

Genes (17):
ARF5, C9orf40, DNAJC12, DPP9, DSCC1, EPN1, ISCA1, METAP1, METAP2, NME7, RNF214, SAR1B, SEC24D, TP53RK, TTC5, YTHDF1, ZNF703

Gene list: LPPR2
